Organism: Mus musculus
Source: MSigDB 2026.2.Mm, GO biological process

Members (34):
- Bad (BCL2-associated agonist of cell death)
- Bmal1 (basic helix-loop-helix ARNT like 1)
- Bmp4 (bone morphogenetic protein 4)
- Bmp5 (bone morphogenetic protein 5)
- Bmp6 (bone morphogenetic protein 6)
- Cdh2 (cadherin 2)
- Cdk6 (cyclin dependent kinase 6)
- Cftr (CF transmembrane conductance regulator)
- Clock (clock circadian regulator)
- Dll1 (delta like canonical Notch ligand 1)
- Gata6 (GATA binding protein 6)
- Ier3ip1 (immediate early response 3 interacting protein 1)
- Insm1 (insulinoma-associated 1)
- Men1 (multiple endocrine neoplasia 1)
- Mir214 (microRNA 214)
- Mir375 (microRNA 375)
- Mir503 (microRNA 503)
- Mir541 (microRNA 541)
- Mir7-1 (microRNA 7-1)
- Mnx1 (motor neuron and pancreas homeobox 1)
- Nkx2-2 (NK2 homeobox 2)
- Nkx6-1 (NK6 homeobox 1)
- Pax4 (paired box 4)
- Pax6 (paired box 6)
- Pdpk1 (3-phosphoinositide dependent protein kinase 1)
- Pdx1 (pancreatic and duodenal homeobox 1)
- Reg1 (regenerating islet-derived 1)
- Rfx3 (regulatory factor X, 3 (influences HLA class II expression))
- Rfx6 (regulatory factor X, 6)
- Rheb (Ras homolog enriched in brain)
- Sidt2 (SID1 transmembrane family, member 2)
- Smo (smoothened, frizzled class receptor)
- Vhl (von Hippel-Lindau tumor suppressor)
- Wnt5a (WNT family member 5A)

Gene set: GOBP_TYPE_B_PANCREATIC_CELL_DIFFERENTIATION
type B pancreatic cell differentiation
Exact source: GO:0003309
